Organism: Homo sapiens
Source: MSigDB 2026.2.Hs, Human Phenotype Ontology

Members (19):
ALDOA ASXL1 ATP6AP1 DNAJC21 EFL1 HK1 ITPR3 KIT MTRR MYD88 RPS29 SBDS SF3B1 SRSF2 TBXAS1 TET2 TOR1A TPI1 TREX1

Set: HP_NORMOCYTIC_ANEMIA
Normocytic anemia. A kind of anemia in which the volume of the red blood cells is normal. [https://orcid.org/0000-0002-0736-9199]
Exact source: HP:0001897
